# Thoracic_spine

Organism: Homo sapiens
Source: Enrichr library Jensen TISSUES
Set type: genes or proteins expressed in a tissue or cell type
Resource: http://tissues.jensenlab.org/

Genes (10):
UNG TMTC1 CD6 ANKRD11 ALDH5A1 SCARNA7 CD27 MRAP COL6A1 CRP
